LK2
Homo sapiens, Harmonizome dataset CCLE Cell Line Gene Expression Profiles

A immortal human cell line cell that has the characteristics: Human lung squamous cell carcinoma cell line.TKG0494 (Deposited from Tohoku Univ.). (Cell Line Ontology, CLO_0050064)

Set type: cell line
Association: gene-cell line associations by differential expression of gene across cell lines
Measurement: gene expression by microarray

High expression (391):
KCNE3, LIN7A, HOXC5, SOX14, KREMEN1, SHH, TRPC3, ADIPOQ, CACNA1E, MOBP, VSNL1, PIP5K1A, FZD1, CHRM3, RNF217, SLC9A2, MGAT5, CAVIN2, LSAMP-AS1, NKD2, RBP1, TPD52L1, KITLG, PRUNE1, DUS1L,
SDR16C5, ADAMTS12, PDK3, VPS72, IL17RD, CNTN1, PCDH19, RNF217-AS1, ARID2, UCK2, FGF3, PTPRO, TRMT44, PTPRE, KCND2, RAB6A, MSX2, LHX6, NOTUM, DNAH9, RPL39L, MTERF1, POU2F1, PSMD4, ERVMER34-1,
PENK, ALDH3A1, CXCL14, SMYD2, HOMER2, PCDHB11, ZMAT4, SLC25A10, MRPL9, ZNF687, KRT31, SLC67A2, RASL10B, FAM178B, RBM12B-AS1, PSEN2, TMEM163, RAC3, ADAMTS19, MTREX, ADH5, DYNC1I1, GNAI1, MRPL12, CABYR,
FGF19, GABRA3, NKD1, NDUFS6, DROSHA, SERPINI1, QRFPR, WIF1, CT62, HAS3, FAM43A, ARL16, YBEY, MRPS9, PAPOLB, MUCL1, DNLZ, PCBD2, CLDN11, FAM24A, RELL1, SEMA6A, TRPM3, MYH7B, NELL2,
HORMAD1, RCN2, ASPSCR1, LSAMP, DPYSL3, DNAJC7, PYCR1, ENSA, ZNF589, APH1A, ISM1, SMIM19, GAL, TTI2, TGS1, DKK2, GTF3C5, RPL35A, KCNH8, GFRA3, CHRNA5, AFMID, SOX2, SPMIP5, ANKRD23,
PTPRD, KLF4, SMUG1, CHL1, H2BC1, ULBP3, FGFR1, ORC2, FGF20, SEMA4C, DLX5, IRAK1BP1, ALDH1A1, DMRT2, GGH, CIART, GOLIM4, LYSMD1, ATP5ME, NDUFB6, LINC00901, CBX2, BRD7, MCTP2, LINC00323,
C1orf56, ESRG, MRPL58, KLHL29, MRPS7, CNBD2, USP28, NRCAM, MINAR1, GPS1, EPHA4, FOLH1, PSMB4, HDDC2, KCNG3, CCDC169, POU3F2, SF3B4, SOD1, LYAR, AKIRIN2, COPZ1, ARPIN, AXIN2, MAFG,
TET2, SLC37A4, VPS25, REG1A, DCXR, SIM2, EDN3, LPAR6, ZNF385B, APCDD1, SNRPF, HUNK, FOXQ1, CDR2, HMGXB3, LYPD6, IL12RB2, PCCA, PCDHB5, NUP188, PRR23E, OR2F2, GABRB2, MTMR2, MRPL42,
VGLL4, RARB, ELAPOR2, NUDT16, DIP2C, WFS1, ADRB1, HLCS, PDE5A, ACTR6, TSPAN5, SLCO1A2, PTCH1, ATXN7L3B, MZT2A, MSRB2, KLHL42, SURF2, RECQL5, RPL38, RBIS, KCNV1, SKP2, MCM4, ANKRD39,
GRPEL1, XRCC5, COA1, IMP3, SARNP, RUNX2, JPT1, POFUT3, AIFM2, GSR, FBXO22, ADH1C, LINC02875, FZD8, KDM1A, LINC02381, MSX1, RLN3, SETDB1, PRPF3, CDK10, JPH1, CEP112, KCNS3, IL23A,
EIF4E2, DEFB127, GNAT3, PI4KB, CCT5, CFAP92, KCNB2, SLC25A31, WDR72, CIT, ADRA2C, GPR155, ZCCHC13, MYO10, LOC728819, PRKD3, DLX6, ALYREF, CCDC77, TNIK, KATNA1, LEPROTL1, FZD10, PPM1L, SMG7,
SLC29A2, MRPL47, MRPL51, EXOSC4, VWA7, TMEM44, RPRM, ATPSCKMT, ACP1, MSANTD4, PSMC3IP, PHLPP1, ACAT2, TARS2, ANP32A, LAPTM4B, MAT2A, FAM181B, RADIL, ZFYVE9, ELAVL2, EPHA6, SCN1A, MLEC, CDK8,
UQCC6, CCDC43, SLC16A10, UBE2V2, ASF1A, MRPL38, PSPC1, ZNF697, NLE1, DISP1, FECH, DCLRE1A, OIP5, TBX2, NME1, C11orf65, NUP85, NSG1, FANCA, POLR3C, OPRK1, SLC18A2, NSMF, GNG2, POU6F2,
TLX3, U2AF1, METTL26, CEP20, NKAIN3, MFAP3, CTLA4, LY6G6D, PRDM13, PROX1-AS1, VPS45, GLYR1, FOXA2, ALDH1B1, TNIP3, METAP1, MAPKAPK5, EXOSC9, RASL11B, TRAP1, LPL, TLR4, SASH1, LRRC45, RNF43,
SCP2D1, SLC7A1, SP5, PXMP2, TRIM65, ACVR1B, ABHD2, POLR2G, RFC5, PPP2R1B, CLN6, FOXN3, PPP3R2, TRIP13, TRDN, C6orf15, FAAP100, FGF9, EPHX1, ZNF696, SYNCRIP, ABHD12B, SYK, TCF4, SENP2,
XTBD1, NT5C, PPFIBP2, LMO4, CYP4X1, SV2A, ANAPC7, PAGE5, APTX, CENPW, TAL2, GTF2I, SYT1, KHDC3L, SNF8, MACROH2A1

Low expression (235):
CDH10 MAST3 PIP5K1C GPR146 SSX5 LHFPL5 SNED1 HTR6 GALNS RIBC2 APOD FAM169BP VIL1 MGC27382 ESD TTC16 CALN1 ARMC12 LOC100506557 OPN5 SIAE TMEM205 UGT2B17 STK4 ZNF319
OXSM ABR ARHGAP23 DUSP18 RTN4RL2 APOBEC2 ZNF341 BMP15 PJA2 SSBP4 AFG3L2 IGHV4-31 BCL9L ASB15 HLA-DQB2 SLC22A2 NT5C2 LOC340107 H1-1 ITPRID1 PYROXD2 MTM1 CDK5R2 CISH KLK13
NUDT13 MIDEAS KCNA1 RFPL2 SH2D1B TAGLN LINC01590 LOC100505555 DPY19L1P1 RIBC1 EPS15 PHKA1-AS1 ZNF695 LOC100652768 EPHB6 SERTAD1 CYGB ZNFX1 CHURC1 COL11A1 TRPV4 AHNAK TRH ZFYVE28 DSCAML1
SERTAD3 ZNF701 S100A16 SLC66A3 PDILT ZNF611 RRAS SLC5A9 SPATA2 EXO5 KCTD21 CLTCL1 PCP2 LOC100506526 DGKI TAOK3 CD37 DNMBP C3orf85 THBS3 ARFGAP3 LOC100131655 ZNF518A SUCLG1 SLC12A1
CDKN2C CAMTA2 ANKRD30A BPIFB4 DSTNP2 CNTN4 HMGB4 NMRK1 TAPBP LVRN HERC4 NR4A3 SLC7A10 ZNF350 ACTL9 EBF2 PPM1F ZNF778 NMRAL1 NFKBIE LILRA3 CIC CERT1 LOC100507311 NPTXR
RGL2 VNN1 ENAM FGR STAT6 SYT13 ZNF160 COPB1 IP6K3 CA6 OR52A1 LOC157273 SEMA3B STIM1 EEIG2 L3MBTL1 LY6E UNC79 RAB3D HGFAC GEMIN8 RAP2C VASP LPIN3 AP1M1
C19orf12 PPBPP2 CNEP1R1 KRTAP9-9 LOC100505715 SULF1 KLHL36 TNFRSF9 SDSL SCG2 IKBKE MVP ZNF577 ARHGAP33 SIRT2 PTPN2 CD99L2 FRMPD1 PTGDS TRIM69 COX7A1 CRYBA2 FAM219A LGALS8 GARIN1A
CYTL1 EBF3 MGMT KASH5 IL2RA C3orf22 CMAHP CCPG1 PCDHA6 GNG7 DOK2 SLAMF8 BCL10 GALNT5 CCDC30 TVP23A OPA3 PRG4 FAM167A-AS1 SLITRK1 EFCAB5 NEK11 FCRLA USP6 SWAP70
ARHGEF18 LRRC66 NCOA6 C5AR1 RFX2 JAK1 REEP6 CBX4 PLAAT2 STXBP3 CSN3 ERCC1 TAAR1 APOBEC3B TRIM40 PIK3R6 OR51E2 FABP3 IRF9 LINC00184 CC2D1B ABCG4 CMTR2 IFT27 SLC14A1
MAP1A SMARCAL1 PPP3CA-DT NUMB MAN1C1 DYNC2I1 AVIL NDRG1 PRSS1 PRR18
